Organism: Homo sapiens
Source: Enrichr library DisGeNET
Set type: genes associated with a disease
Resource: https://www.disgenet.org

Genes (81):
- FASLG (Fas ligand)
- CCND1 (cyclin D1)
- BMI1 (BMI1 proto-oncogene, polycomb ring finger)
- CAV1 (caveolin 1)
- GOLPH3 (golgi phosphoprotein 3)
- CCR4 (C-C motif chemokine receptor 4)
- PFDN5 (prefoldin subunit 5)
- ZEB1 (zinc finger E-box binding homeobox 1)
- FGFR3 (fibroblast growth factor receptor 3)
- FRA2C (fragile site, aphidicolin type, common, fra(2)(p24.2))
- PTGS2 (prostaglandin-endoperoxide synthase 2)
- FOS (Fos proto-oncogene, AP-1 transcription factor subunit)
- MIR200B (microRNA 200b)
- TRIM27 (tripartite motif containing 27)
- MRC1 (mannose receptor C-type 1)
- MIR493 (microRNA 493)
- LGALS3 (galectin 3)
- ERBB3 (erb-b2 receptor tyrosine kinase 3)
- FHIT (fragile histidine triad diadenosine triphosphatase)
- RAB1A (RAB1A, member RAS oncogene family)
- NFKB1 (nuclear factor kappa B subunit 1)
- AQP3 (aquaporin 3 (Gill blood group))
- MIR15B (microRNA 15b)
- CENPH (centromere protein H)
- SHH (sonic hedgehog signaling molecule)
- BCL2 (BCL2 apoptosis regulator)
- TERC (telomerase RNA component)
- IGFBP7 (insulin like growth factor binding protein 7)
- TSPAN31 (tetraspanin 31)
- MMP8 (matrix metallopeptidase 8)
- TYMS (thymidylate synthetase)
- VEGFA (vascular endothelial growth factor A)
- MALAT1 (metastasis associated lung adenocarcinoma transcript 1)
- ISG15 (ISG15 ubiquitin like modifier)
- SP1 (Sp1 transcription factor)
- CRYAB (crystallin alpha B)
- SOD2 (superoxide dismutase 2)
- ABCG2 (ATP binding cassette subfamily G member 2 (JR blood group))
- MIR21 (microRNA 21)
- EPCAM (epithelial cell adhesion molecule)
- FAS (Fas cell surface death receptor)
- HIF1A (hypoxia inducible factor 1 subunit alpha)
- HSPB1 (heat shock protein family B (small) member 1)
- CA9 (carbonic anhydrase 9)
- MYCBP (MYC binding protein)
- CDKN2A (cyclin dependent kinase inhibitor 2A)
- ILK (integrin linked kinase)
- HRAS (HRas proto-oncogene, GTPase)
- KRT14 (keratin 14)
- PTEN (phosphatase and tensin homolog)
- ACTN4 (actinin alpha 4)
- TGFBI (transforming growth factor beta induced)
- MIR491 (microRNA 491)
- EGF (epidermal growth factor)
- PIK3CA (phosphatidylinositol-4,5-bisphosphate 3-kinase catalytic subunit alpha)
- NANS (N-acetylneuraminate synthase)
- AGER (advanced glycosylation end-product specific receptor)
- VHL (von Hippel-Lindau tumor suppressor)
- JUNB (JunB proto-oncogene, AP-1 transcription factor subunit)
- CTSK (cathepsin K)
- CDKN2B (cyclin dependent kinase inhibitor 2B)
- FAM168A (family with sequence similarity 168 member A)
- EZH2 (enhancer of zeste 2 polycomb repressive complex 2 subunit)
- HMGA2 (high mobility group AT-hook 2)
- FOXO1 (forkhead box O1)
- TP53 (tumor protein p53)
- CCL22 (C-C motif chemokine ligand 22)
- PRL (prolactin)
- BRCA1 (BRCA1 DNA repair associated)
- CIP2A (cellular inhibitor of PP2A)
- SGK1 (serum/glucocorticoid regulated kinase 1)
- PROS1 (protein S)
- MAU2 (MAU2 sister chromatid cohesion factor)
- MIR222 (microRNA 222)
- JAG2 (jagged canonical Notch ligand 2)
- FPR2 (formyl peptide receptor 2)
- NOTCH1 (notch receptor 1)
- EZR (ezrin)
- EDNRB (endothelin receptor type B)
- PDCD4 (programmed cell death 4)
- MIR494 (microRNA 494)

Set: Malignant neoplasm of tongue
